GO term: negative regulation of DNA replication
Species: Homo sapiens
Database: Gene Ontology annotations
Description: Any process that stops, prevents, or reduces the frequency, rate or extent of DNA replication.
Identifier: GO:0008156
Synonyms: down regulation of DNA replication; down-regulation of DNA replication; downregulation of DNA replication
Parent terms: is a regulation of DNA replication; is a negative regulation of DNA metabolic process
Regulates: negatively regulates DNA replication
Child terms with annotated genes: negative regulation of DNA-templated DNA replication (14)
Aspect: biological process
Evidence codes: IDA direct assay; IEA electronic annotation; IMP mutant phenotype; TAS traceable author statement

Genes annotated directly (14):
- ATR (ATR checkpoint kinase): involved in, IMP PMID:14657349
- CDC6 (cell division cycle 6): involved in, TAS PMID:9566895
- ENPP7 (ectonucleotide pyrophosphatase/phosphodiesterase 7): involved in, IDA PMID:12671034
- GDF2 (growth differentiation factor 2): involved in, TAS PMID:20406889
- GMNN (geminin DNA replication inhibitor): involved in, IDA PMID:9635433; IEA
- GTPBP4 (GTP binding protein 4): involved in, IMP PMID:17210637
- HCRT (hypocretin neuropeptide precursor): involved in, IEA
- PDS5A (PDS5 cohesin associated factor A): involved in, IMP PMID:19907496
- RAD17 (RAD17 checkpoint clamp loader component): involved in, IMP PMID:14657349
- S100A11 (S100 calcium binding protein A11): involved in, TAS PMID:10851017
- SLFN11 (schlafen family member 11): involved in, IDA PMID:29395061
- TERF1 (telomeric repeat binding factor 1): involved in, IDA PMID:11327863
- TSPYL2 (TSPY like 2): involved in, IDA PMID:11395479
- WAPL (WAPL cohesin release factor): involved in, IMP PMID:19907496

Further genes annotated to more specific terms (12):
BCL6, CDT1, CUL2, DYNLL1, ELOB, ELOC, FBXO5, LIG3, LRR1, RBX1, TIMELESS, TIPIN
